# GO0005874 microtubule

Organism: Homo sapiens
Source: miEAA, miRWalk GO mature

microRNAs (173):
hsa-miR-1914-5p, hsa-miR-1301-3p, hsa-miR-149-5p, hsa-miR-122-5p, hsa-miR-339-5p, hsa-miR-324-3p, hsa-miR-598-3p, hsa-miR-96-5p, hsa-miR-92b-5p, hsa-miR-744-5p, hsa-miR-204-5p, hsa-miR-99b-3p, hsa-miR-1226-3p, hsa-miR-151a-5p, hsa-miR-940, hsa-miR-195-5p, hsa-miR-106b-5p, hsa-let-7b-5p, hsa-miR-130a-3p, hsa-miR-330-5p, hsa-miR-185-5p, hsa-miR-455-3p, hsa-miR-760, hsa-miR-769-3p, hsa-mir-31,
hsa-miR-155-5p, hsa-miR-25-3p, hsa-miR-374b-5p, hsa-let-7c-5p, hsa-miR-361-5p, hsa-miR-26a-5p, hsa-miR-93-5p, hsa-miR-502-3p, hsa-miR-320b, hsa-miR-100-5p, hsa-miR-125a-5p, hsa-miR-505-5p, hsa-miR-107, hsa-miR-3131, hsa-miR-151a-3p, hsa-miR-874-3p, hsa-miR-17-5p, hsa-miR-101-3p, hsa-miR-542-3p, hsa-miR-196a-5p, hsa-miR-99b-5p, hsa-miR-182-5p, hsa-miR-20a-3p, hsa-miR-433-3p, hsa-miR-181a-5p,
hsa-miR-342-3p, hsa-miR-9-5p, hsa-miR-140-3p, hsa-miR-421, hsa-miR-30d-5p, hsa-miR-505-3p, hsa-miR-124-3p, hsa-miR-20a-5p, hsa-miR-1307-3p, hsa-miR-424-5p, hsa-miR-590-3p, hsa-miR-1260b, hsa-miR-18a-3p, hsa-miR-19b-1-5p, hsa-miR-615-3p, hsa-miR-132-3p, hsa-miR-186-5p, hsa-miR-19b-3p, hsa-miR-27a-3p, hsa-miR-23b-3p, hsa-miR-218-5p, hsa-miR-30e-5p, hsa-miR-3196, hsa-miR-1296-5p, hsa-miR-484,
hsa-miR-21-5p, hsa-miR-16-5p, hsa-miR-196b-5p, hsa-miR-423-5p, hsa-miR-548j-5p, hsa-miR-1-3p, hsa-miR-3934-5p, hsa-miR-423-3p, hsa-miR-425-5p, hsa-miR-103a-3p, hsa-miR-328-3p, hsa-miR-296-3p, hsa-miR-30b-5p, hsa-let-7d-5p, hsa-miR-1227-3p, hsa-miR-186-3p, hsa-miR-301a-3p, hsa-miR-19a-3p, hsa-miR-877-3p, hsa-miR-34c-5p, hsa-miR-324-5p, hsa-miR-148a-3p, hsa-miR-483-3p, hsa-miR-197-3p, hsa-miR-32-5p,
hsa-miR-125b-5p, hsa-miR-365a-3p, hsa-miR-494-3p, hsa-miR-30a-5p, hsa-miR-652-3p, hsa-miR-30c-5p, hsa-miR-1229-3p, hsa-miR-193b-3p, hsa-miR-215-5p, hsa-miR-223-3p, hsa-miR-18a-5p, hsa-miR-181b-5p, hsa-miR-548h-5p, hsa-miR-454-3p, hsa-miR-335-5p, hsa-miR-877-5p, hsa-miR-326, hsa-miR-183-5p, hsa-miR-93-3p, hsa-miR-24-3p, hsa-miR-378a-3p, hsa-miR-10b-5p, hsa-miR-25-5p, hsa-miR-148b-3p, hsa-miR-30a-3p,
hsa-miR-27b-3p, hsa-miR-23a-3p, hsa-miR-92a-1-5p, hsa-miR-98-5p, hsa-let-7f-5p, hsa-miR-142-3p, hsa-miR-497-5p, hsa-miR-15b-5p, hsa-miR-320a-3p, hsa-miR-708-5p, hsa-miR-99a-5p, hsa-miR-146a-5p, hsa-miR-17-3p, hsa-miR-373-3p, hsa-miR-29a-3p, hsa-miR-34a-5p, hsa-miR-137-3p, hsa-miR-92a-3p, hsa-miR-551b-3p, hsa-miR-26b-5p, hsa-miR-330-3p, hsa-miR-345-5p, hsa-miR-92b-3p, hsa-miR-331-3p, hsa-miR-128-3p,
hsa-miR-1180-3p, hsa-let-7a-5p, hsa-miR-10a-5p, hsa-miR-320c, hsa-miR-340-5p, hsa-miR-203a-3p, hsa-miR-769-5p, hsa-miR-130b-3p, hsa-miR-375-3p, hsa-miR-7-5p, hsa-miR-935, hsa-let-7e-5p, hsa-miR-192-5p, hsa-miR-210-3p, hsa-miR-200c-3p, hsa-miR-222-3p, hsa-miR-199a-5p, hsa-miR-221-3p, hsa-miR-188-5p, hsa-miR-3663-3p, hsa-miR-181a-3p, hsa-miR-15a-5p, hsa-miR-338-3p
